regulation of activin receptor signaling pathway (GO:0032925)
Drosophila melanogaster, FlyEnrichr library GO Biological Process GeneRIF

Set type: genes linked to the term through PubMed papers that mention both

Genes (9):
Actbeta, babo, daw, dpp, fuss, gbb, Inx2, put, Sara
